Gene list: positive regulation of cyclin-dependent protein serine/threonine kinase activity (GO:0045737)
Species: Drosophila melanogaster
Database: FlyEnrichr library GO Biological Process 2018
Set type: genes annotated to a Gene Ontology biological process

Genes (9):
- CG16903 (uncharacterized protein)
- Cks30A (Cyclin-dependent kinase subunit 30A)
- Cks85A (Cyclin-dependent kinase subunit 85A)
- CycC (Cyclin C)
- CycH (Cyclin H)
- CycK (Cyclin K)
- CycT (Cyclin T)
- CycY (Cyclin Y)
- koko (kokopelli)
